fluvastatin
Homo sapiens, Harmonizome dataset CTD Gene-Chemical Interactions

Link: http://ctdbase.org/detail.go?type=chem&acc=C065180
Set type: chemical
Association: gene-chemical associations by manual literature curation
Measurement: association by literature curation

Genes (39):
- ABCA1 (ATP binding cassette subfamily A member 1)
- ABCB11 (ATP binding cassette subfamily B member 11)
- ABCC2 (ATP binding cassette subfamily C member 2)
- APOB (apolipoprotein B)
- APOE (apolipoprotein E)
- CASP3 (caspase 3)
- CASP8 (caspase 8)
- CAT (catalase)
- CETP (cholesteryl ester transfer protein)
- CYP2C9 (cytochrome P450 family 2 subfamily C member 9)
- CYP3A4 (cytochrome P450 family 3 subfamily A member 4)
- DDB2 (damage specific DNA binding protein 2)
- HMGCR (3-hydroxy-3-methylglutaryl-CoA reductase)
- LDLR (low density lipoprotein receptor)
- LIPC (lipase C, hepatic type)
- LMNA (lamin A/C)
- LPL (lipoprotein lipase)
- MCL1 (MCL1 apoptosis regulator, BCL2 family member)
- NOS2 (nitric oxide synthase 2)
- NR1I2 (nuclear receptor subfamily 1 group I member 2)
- NR1I3 (nuclear receptor subfamily 1 group I member 3)
- PCSK9 (proprotein convertase subtilisin/kexin type 9)
- PON1 (paraoxonase 1)
- PPARA (peroxisome proliferator activated receptor alpha)
- PPP1R12A (protein phosphatase 1 regulatory subunit 12A)
- PROCR (protein C receptor)
- RAP1A (RAP1A, member of RAS oncogene family)
- RB1 (RB transcriptional corepressor 1)
- RHOA (ras homolog family member A)
- RXRA (retinoid X receptor alpha)
- SGK1 (serum/glucocorticoid regulated kinase 1)
- SLC15A1 (solute carrier family 15 member 1)
- SLCO1B1 (solute carrier organic anion transporter family member 1B1)
- SLCO1B3 (solute carrier organic anion transporter family member 1B3)
- SLCO2B1 (solute carrier organic anion transporter family member 2B1)
- SOD2 (superoxide dismutase 2)
- TFPI (tissue factor pathway inhibitor)
- TFRC (transferrin receptor)
- TGFB1 (transforming growth factor beta 1)
